Organism: Homo sapiens
Source: ChEA3 tissue library, lymphatic
Content: genes co-expressed with the factor in samples of this tissue

Co-expressed genes (300):
NOXO1, TRIM45, KCNA6, RPL7P25, MS4A5, FGF8, WTAPP1, LCTL, DEPDC4, HTR3B, TFF2, GRK7, PGAP1, SYT12, ASB11, LRRC10, RP11-886H22.1, SPDYE7P, CNPY1, NUFIP1P1, ZFP69B, USH1G, GRM6, LINC03042, GRIN3A,
KIF5C, CDK5RAP2, RP11-490K7.4, RPH3A, SPATA46, ATF4P3, DBF4P1, PCSK2, MTATP6P26, PNO1, CNNM1, RAB36, CHCHD2P6, RP11-20I20.1, SMIM18, RP11-529F4.1, HSP90AA6P, RP11-544O24.2, CAVIN4, CELF5, SLC47A2, IGSF11, LRTM2, ESRRG, RCOR2,
RP11-697H10.1, RP11-163E9.2, EZH2P1, SPATA2P1, AC009948.7, PIGW, RP11-25J3.2, MTCO3P43, OSBPL9P2, ZNF90P3, TPI1P1, CDK5R2, GAPDHP24, TMEM253, PAICSP4, OR7C1, SLC31A1P1, ZNF667, RP13-492C18.2, HNRNPH1P3, VTI1BP4, NPM1P35, HNRNPA1P68, AP000361.2, RP11-713C19.2,
ATRNL1, RP11-475E11.9, BRAFP1, RP11-552O4.2, RAC1P4, PTTG3P, FDPSP2, RP11-560B16.5, RP11-101E3.5, YWHAZP4, AC092568.1, NEUROD4, RP11-551G24.3, CRIPTOP2, DUX4L32, RP5-837M10.1, MTND5P8, MYO15A, MTND1P35, XPOTP1, CBLL2, MTCO1P21, RPL18AP15, AL356806.3, AL357140.1,
SKA2P1, C2orf69P3, CICP9, REXO1L6P, AC136352.2, YWHAEP5, ATOH1, VN1R69P, AKIRIN1P1, SHC1P1, BARHL1, CUL4AP1, YPEL5P3, RP11-447H19.2, RP11-272P10.3, FAM166AP2, HMGB1P46, SOD2P1, UNCX, SGO1P1, RP11-321E2.7, RP11-311D14.1, UBE2V1P11, CTC-575C13.4, RP1-179P9.3,
SAGE2P, SOX1, LUZP4, GRXCR1, RP3-481A17.1, RP11-321E2.9, ADAM24P, CCER2, AC004022.8, RP1-136J15.5, DYNLL1P1, AC016734.2, HNRNPCP6, RP11-321E2.8, AK4P6, SALL3, OR4C13, POU4F2, RP11-234A1.1, KCTD9P3, ZNF859P, SINHCAFP2, C18orf63, RP11-568G20.2, KCNMB3P1,
RPS3AP39, KCND2, OR4D9, BCRP7, MTND3P22, CEACAMP11, USH2A, AC104131.1, RP11-488L18.1, AC021106.1, RP6-159A1.2, NHLH1, HSPB9, KRT18P20, SNRPD2P1, RP1-203P18.1, RP11-249L21.4, RP11-65E22.2, PPP2R2C, PBOV1, FAM90A17, KCNJ18, RP11-656G20.1, CELF4, CTC-441N14.4,
DLX4, CLEC18A, SHISAL2B, RP13-638C3.6, TMEM25, ELOA3BP, TFAP2B, GTF2IP11, ACRV1, CLK2P1, RAX, PCNPP5, IRX2, HMGN2P3, RP4-792G4.3, REPS1, SLC8A2, POLR3DP1, CCNB3P1, CNTNAP5, DNAJB3P, SPMAP2, TTL, EIF4BP2, SEZ6L,
RP11-666O2.4, KLHL10, ZNF479, RP11-301G23.1, ADAM11, CELF3, C10orf67, POU1F1, NACA2, PANX3, RRM2P3, RP4-614C10.1, RPS2P48, C12orf56, INSM1, RP11-79L9.2, RP11-160C18.2, RP11-240E2.2, THAP12P1, ZNF536, SEMA3E, RP11-404F10.6, AC234582.1, ACTL6B, RASD2,
PHB1P5, PKIB, SLITRK1, PVRIG2P, MSI1, PSAPL1, RBFOX1, SLC13A1, YBX1P1, USP14, PCDH8, RP11-617J18.1, CEACAMP10, RP11-211A18.2, HEPACAM2, RP11-64D22.1, KCNH6, RP1-4G17.5, YWHAZP2, AC005477.1, PRDX1P1, SLC15A1, RP11-1016B18.1, ZMAT4, CD164L2,
AC104057.1, RP11-1166P10.1, TAC3, ASIC4, ISL1, SSX9P, MYT1L, DPP10, VWC2, POU5F1P4, PCLO, ZIM2, TCP10L3, LDHAL6FP, RP11-393I2.2, BEST2, RPS3AP34, PCDHB18P, KLF2P4, RP1-99E18.2, HMGB1P11, DPYSL5, ALOX12P1, RSPH3, TTLL8,
MTCO1P22, AHCYP4, ELAVL3, SPHAR, CFAP61, NANOGP1, RP11-20I23.1, H4C12, MC2R, CYCSP48, RPL7P11, CCDC187, HNRNPA1P15, SYT8, CYP2D8P, UNC79, BCO1, LLNLF-187D8.1, AL021546.6, CHST9, SERINC4, AC145141.1, MCOLN3, SCML2, PSG6

Transcription factor: ZFHX2 (zinc finger homeobox 2)
